Organism: Mus musculus
Source: MSigDB 2026.2.Mm, GO biological process

Members (14):
- Rdh16f2 (RDH16 family member 2)
- Rdh1 (retinol dehydrogenase 1 (all trans))
- Rdh9 (retinol dehydrogenase 9)
- Prmt3 (protein arginine N-methyltransferase 3)
- Rdh10 (retinol dehydrogenase 10 (all-trans))
- Snai1 (snail family zinc finger 1)
- Gfi1 (growth factor independent 1 transcription repressor)
- Ifng (interferon gamma)
- Rdh19 (retinol dehydrogenase 19)
- Snai2 (snail family zinc finger 2)
- Cd320 (CD320 antigen)
- Nfkb1 (nuclear factor of kappa light polypeptide gene enhancer in B cells 1, p105)
- Rdh16 (retinol dehydrogenase 16)
- Tnf (tumor necrosis factor)

Set: GOBP_REGULATION_OF_VITAMIN_METABOLIC_PROCESS
regulation of vitamin metabolic process
Exact source: GO:0030656
